Gene list: Recurrent Major Depressive Episodes
Species: Homo sapiens
Database: Harmonizome dataset DisGeNET Gene-Disease Associations
Link: https://www.disgenet.org/browser/0/1/0/C0154409
Set type: disease
Association: gene-disease associations curated from genetic association studies
Measurement: genetic association by data aggregation from genome-wide association and other genetic association studies

Genes (34):
- CACNA1C (calcium voltage-gated channel subunit alpha1 C)
- APOA4 (apolipoprotein A4)
- HTR2C (5-hydroxytryptamine receptor 2C)
- PDLIM5 (PDZ and LIM domain 5)
- CHRM2 (cholinergic receptor muscarinic 2)
- SLC6A4 (solute carrier family 6 member 4)
- NOS1 (nitric oxide synthase 1)
- ACE (angiotensin I converting enzyme)
- SYNE1 (spectrin repeat containing nuclear envelope protein 1)
- P2RX7 (purinergic receptor P2X 7)
- MAOA (monoamine oxidase A)
- CRTC1 (CREB regulated transcription coactivator 1)
- DRD4 (dopamine receptor D4)
- CRHBP (corticotropin releasing hormone binding protein)
- APOA1 (apolipoprotein A1)
- GABRA5 (gamma-aminobutyric acid type A receptor subunit alpha5)
- TH (tyrosine hydroxylase)
- GRM7 (glutamate metabotropic receptor 7)
- NRG1 (neuregulin 1)
- TOR1A (torsin family 1 member A)
- MTHFR (methylenetetrahydrofolate reductase)
- AVP (arginine vasopressin)
- CYP3A4 (cytochrome P450 family 3 subfamily A member 4)
- TSNAX (translin associated factor X)
- GRIK3 (glutamate ionotropic receptor kainate type subunit 3)
- CREB1 (cAMP responsive element binding protein 1)
- AVPR1B (arginine vasopressin receptor 1B)
- DISC1 (DISC1 scaffold protein)
- CRHR1 (corticotropin releasing hormone receptor 1)
- LINC02210-CRHR1 (LINC02210-CRHR1 readthrough)
- BDNF (brain derived neurotrophic factor)
- NR3C1 (nuclear receptor subfamily 3 group C member 1)
- GSK3B (glycogen synthase kinase 3 beta)
- CRH (corticotropin releasing hormone)
